GO term: lysosome
Organism: Danio rerio
Source: Gene Ontology annotations
Aspect: cellular component
Evidence codes: IBA biological aspect of ancestor; IDA direct assay; IEA electronic annotation; ISS sequence or structural similarity
A small lytic vacuole that has cell cycle-independent morphology found in most animal cells and that contains a variety of hydrolases, most of which have their maximal activities in the pH range 5-6. The contained enzymes display latency if properly isolated. About 40 different lysosomal hydrolases are known and lysosomes have a great variety of morphologies and functions.
Identifier: GO:0005764
Parent terms: is a lytic vacuole
Child terms with annotated genes: lysosomal membrane (160); secondary lysosome (1); endolysosome (2); mast cell granule (1); lysosomal lumen (4); cytolytic granule (1)

Genes annotated directly (19):
- arl8ba (ARF like GTPase 8Ba): located in, ISS
- elapor1 (endosome-lysosome associated apoptosis and autophagy regulator 1): colocalizes with, IBA
- fgf8a (fibroblast growth factor 8a): located in, IDA PMID:15498491
- galca (galactosylceramidase a): is active in, IBA | located in, IDA PMID:24463171; IEA
- galcb (galactosylceramidase b): located in, IDA PMID:24463171; IEA
- glmp (glycosylated lysosomal membrane protein): is active in, IBA | located in, ISS
- ifi30a (IFI30 lysosomal thiol reductase a): is active in, IBA | located in, ISS; IEA
- lamtor4 (late endosomal/lysosomal adaptor, MAPK and MTOR activator 4): is active in, IBA | located in, ISS; IEA
- mcoln1a (mucolipin TRP cation channel 1a): located in, IDA PMID:23585356
- mcoln1b (mucolipin TRP cation channel 1b): located in, IDA PMID:23585356
- mfsd1 (major facilitator superfamily domain containing 1): is active in, IBA | located in, ISS
- plaat1 (phospholipase A and acyltransferase 1): located in, IDA PMID:33854238
- rnf152 (ring finger protein 152): located in, IEA; ISS
- slc38a9 (solute carrier family 38 member 9): located in, ISS
- slc48a1a (solute carrier family 48 member 1a): located in, IDA PMID:30248094; IEA
- slc48a1b (solute carrier family 48 member 1b): located in, IDA PMID:30248094; IEA
- snx14 (sorting nexin 14): located in, ISS
- tmem175 (transmembrane protein 175): is active in, IBA | located in, ISS
- tpp1 (tripeptidyl peptidase I): is active in, IBA | located in, ISS; IEA

Genes annotated directly: located in, IEA (49):
smurf2, ank3a, galns, si:dkey-13a21.4, nprl3, sftpba, abca5, cd68, sftpbb, znrf1, snx16, tmem97, gusb, fyco1a, ank2b, scarb2b, lamp2, gla, lamp1b, cln5, ppt2b, arsa, chid1, trip10a, ank2a,
klhl22, trip10b, si:ch73-226l13.2, lamp5, pde1ca, wdr48a, rb1cc1, gnsb, ifi30b, rptor, psap, arsg, naga, dpp7, pcsk9, ank3b, lamtor5, hexb, lamp3, pip4k2ab, ctso, rbm47, scarb2c, il1b

Genes annotated directly: located in, ISS; IEA (10):
npc2.1, ada, wdr45b, meak7, vma22, kcmf1, arsk, rasef2, wdr48b, wwox

Genes annotated directly: is active in, IBA (16):
ap5m1, dram2b, dram2a, man2b1, rab9b, epd, vps33a, sgsh, ap5s1, marchf1, neu3.5, vps33b, epdl1, epdl2, sidt2, man2b2

Genes annotated directly: is active in, IBA | located in, IEA (6):
ppt2a.1, ppt2a.3, prcp, rragcb, rragd, smpd1

Further genes annotated to more specific terms (140):
abca2, abcb6a, abcb6b, abcb9, abhd6a, abhd6b, arl8a, arl8bb, atp6ap2, atp6v0d1, atp6v1ab, atraid, b2m, b2ml, borcs5, borcs7, borcs8, bri3, ccz1, clcn3, clcn5a, clcn6, cubn, cyb561a3a, cyb561a3b,
depdc5, eva1ab, fnip1, fnip2, gaa, gba1, gpr137ba, gpr137bb, gpr143, hps6, hspa8, itm2cb, kcnk6, kics2, kxd1, lamtor1, lamtor2, lamtor3, laptm4a, laptm5, litaf, litafd, lmbrd1, mapkap1, marchf2,
marchf8, mcoln3a, mcoln3b, mfsd8, mhc2d4b, mhc2d8.35a1, mhc2d8.35b2, mhc2d8.46a, mhc2dbb, mhc2dga, mhc2dhb, mios, mlst8, mtor, ncoa4, osbpl10a, osbpl10b, osbpl11, p2rx4a, pdgfrb, pip4p1a, pip4p1b, pip4p2, pld3, plekhm1,
rab44, rnaset2, rnf167, sar1aa, seh1l, si:ch1073-513e17.1, si:ch211-202h22.7, si:ch211-202h22.8, si:ch211-202h22.9, si:dkeyp-75b4.8, slc11a2, slc12a9, slc15a4, slc17a5, slc17a9a, slc2a6, slc30a2, slc30a4, slc37a3, slc38a7, slc39a14, slc46a3, slc66a1, slc7a11, slc7a14a,
snapin, sort1a, sort1b, spag9a, spag9b, spns1, sppl2b, srgn, syt7a, syt7b, tbc1d7, tecpr1a, tial1, tmem106a, tmem106ba, tmem106bb, tmem163a, tmem163b, tmem192, tmem44, tmem45b, tmem79a, tmem79b, tmem9, tpcn1,
trim23, tsc2, tspan1, tspan34b, vamp7, vopp1a, vopp1b, vps18, vps39, vps41, wdr24, wdr81, zgc:91968, zmp:0000001006, znrf2b
